# JMJD6 (jumonji domain containing 6, arginine demethylase and lysine hydroxylase)

Organism: Homo sapiens
Source: TransmiR v3, ChIP-seq

Level 1: binding at a predicted promoter (199):
hsa-mir-10392, hsa-mir-10393, hsa-mir-10394, hsa-mir-10395, hsa-mir-10397, hsa-mir-10399, hsa-mir-10a, hsa-mir-1179, hsa-mir-1184-1, hsa-mir-1205, hsa-mir-1206, hsa-mir-1207, hsa-mir-12119, hsa-mir-12122, hsa-mir-12127, hsa-mir-12130, hsa-mir-12136, hsa-mir-1243, hsa-mir-1244-1, hsa-mir-1248, hsa-mir-1281, hsa-mir-1288, hsa-mir-129-2, hsa-mir-1296, hsa-mir-1302-10,
hsa-mir-1302-2, hsa-mir-1302-3, hsa-mir-1303, hsa-mir-1306, hsa-mir-132, hsa-mir-141, hsa-mir-146b, hsa-mir-181a-2, hsa-mir-181b-2, hsa-mir-1843, hsa-mir-200c, hsa-mir-21, hsa-mir-212, hsa-mir-219a-1, hsa-mir-22, hsa-mir-2355, hsa-mir-23a, hsa-mir-23b, hsa-mir-24-1, hsa-mir-24-2, hsa-mir-2467, hsa-mir-26a-2, hsa-mir-27a, hsa-mir-27b, hsa-mir-301a,
hsa-mir-3064, hsa-mir-31, hsa-mir-3124, hsa-mir-3126, hsa-mir-3132, hsa-mir-3143, hsa-mir-3153, hsa-mir-3188, hsa-mir-3194, hsa-mir-3199-1, hsa-mir-3202-1, hsa-mir-330, hsa-mir-339, hsa-mir-342, hsa-mir-3605, hsa-mir-3610, hsa-mir-3618, hsa-mir-3650, hsa-mir-3661, hsa-mir-3678, hsa-mir-3686, hsa-mir-371b, hsa-mir-3912, hsa-mir-3913-1, hsa-mir-3913-2,
hsa-mir-3917, hsa-mir-3919, hsa-mir-3926-1, hsa-mir-3939, hsa-mir-3943, hsa-mir-3975, hsa-mir-4267, hsa-mir-4292, hsa-mir-4309, hsa-mir-4323, hsa-mir-4435-2, hsa-mir-4440, hsa-mir-4441, hsa-mir-4442, hsa-mir-4464, hsa-mir-4478, hsa-mir-4486, hsa-mir-4505, hsa-mir-4508, hsa-mir-4514, hsa-mir-4515, hsa-mir-4520-2, hsa-mir-4530, hsa-mir-4534, hsa-mir-454,
hsa-mir-4638, hsa-mir-4665, hsa-mir-4673, hsa-mir-4674, hsa-mir-4677, hsa-mir-4710, hsa-mir-4712, hsa-mir-4734, hsa-mir-4746, hsa-mir-4748, hsa-mir-4750, hsa-mir-4753, hsa-mir-4754, hsa-mir-4757, hsa-mir-4767, hsa-mir-4781, hsa-mir-4784, hsa-mir-4785, hsa-mir-4796, hsa-mir-4800, hsa-mir-483, hsa-mir-5004, hsa-mir-5047, hsa-mir-5087, hsa-mir-5188,
hsa-mir-5194, hsa-mir-548am, hsa-mir-548e, hsa-mir-548f-3, hsa-mir-548k, hsa-mir-548n, hsa-mir-550a-1, hsa-mir-5581, hsa-mir-5584, hsa-mir-564, hsa-mir-568, hsa-mir-5692c-2, hsa-mir-5693, hsa-mir-5696, hsa-mir-5703, hsa-mir-5708, hsa-mir-592, hsa-mir-604, hsa-mir-6073, hsa-mir-6081, hsa-mir-6090, hsa-mir-6132, hsa-mir-615, hsa-mir-626, hsa-mir-629,
hsa-mir-632, hsa-mir-638, hsa-mir-639, hsa-mir-640, hsa-mir-6505, hsa-mir-6529, hsa-mir-661, hsa-mir-664a, hsa-mir-664b, hsa-mir-670, hsa-mir-6717, hsa-mir-6729, hsa-mir-6737, hsa-mir-6742, hsa-mir-6745, hsa-mir-6762, hsa-mir-6764, hsa-mir-6775, hsa-mir-6784, hsa-mir-6786, hsa-mir-6793, hsa-mir-6800, hsa-mir-6810, hsa-mir-6820, hsa-mir-6825,
hsa-mir-6835, hsa-mir-6842, hsa-mir-6859-2, hsa-mir-6869, hsa-mir-6872, hsa-mir-6880, hsa-mir-6883, hsa-mir-7-2, hsa-mir-7108, hsa-mir-7112, hsa-mir-7114, hsa-mir-718, hsa-mir-760, hsa-mir-7705, hsa-mir-7845, hsa-mir-7976, hsa-mir-8072, hsa-mir-8082, hsa-mir-9-1, hsa-mir-9-2, hsa-mir-9-3, hsa-mir-938, hsa-mir-942, hsa-mir-9903

Level 2: binding at a promoter supported by high-throughput data (334):
hsa-let-7a-1, hsa-let-7d, hsa-let-7f-1, hsa-let-7f-2, hsa-let-7g, hsa-let-7i, hsa-mir-101-1, hsa-mir-101-2, hsa-mir-103a-1, hsa-mir-103a-2, hsa-mir-106b, hsa-mir-107, hsa-mir-1180, hsa-mir-1181, hsa-mir-1183, hsa-mir-1204, hsa-mir-1226, hsa-mir-1227, hsa-mir-1236, hsa-mir-1238, hsa-mir-1254-1, hsa-mir-1255b-2, hsa-mir-1256, hsa-mir-1268b, hsa-mir-1278,
hsa-mir-128-1, hsa-mir-1289-1, hsa-mir-1291, hsa-mir-1292, hsa-mir-1302-11, hsa-mir-1302-4, hsa-mir-1304, hsa-mir-1305, hsa-mir-1322, hsa-mir-1343, hsa-mir-135b, hsa-mir-148b, hsa-mir-149, hsa-mir-151a, hsa-mir-15a, hsa-mir-16-1, hsa-mir-17, hsa-mir-1825, hsa-mir-18a, hsa-mir-1908, hsa-mir-1909, hsa-mir-191, hsa-mir-1914, hsa-mir-19a, hsa-mir-19b-1,
hsa-mir-20a, hsa-mir-2276, hsa-mir-2278, hsa-mir-25, hsa-mir-2909, hsa-mir-29a, hsa-mir-29b-1, hsa-mir-30b, hsa-mir-30c-1, hsa-mir-30d, hsa-mir-30e, hsa-mir-3115, hsa-mir-3121, hsa-mir-3122, hsa-mir-3125, hsa-mir-3128, hsa-mir-3130-2, hsa-mir-3133, hsa-mir-3136, hsa-mir-3137, hsa-mir-3140, hsa-mir-3146, hsa-mir-3150a, hsa-mir-3155a, hsa-mir-3157,
hsa-mir-3164, hsa-mir-3173, hsa-mir-3176, hsa-mir-3184, hsa-mir-3192, hsa-mir-3193, hsa-mir-3198-1, hsa-mir-3198-2, hsa-mir-3199-2, hsa-mir-32, hsa-mir-320a, hsa-mir-320b-2, hsa-mir-33a, hsa-mir-33b, hsa-mir-340, hsa-mir-3607, hsa-mir-3609, hsa-mir-361, hsa-mir-3613, hsa-mir-3614, hsa-mir-3620, hsa-mir-3651, hsa-mir-3652, hsa-mir-3654, hsa-mir-3657,
hsa-mir-3658, hsa-mir-3662, hsa-mir-3671, hsa-mir-3677, hsa-mir-3680-1, hsa-mir-3680-2, hsa-mir-3684, hsa-mir-3691, hsa-mir-3692, hsa-mir-378a, hsa-mir-378j, hsa-mir-3909, hsa-mir-3916, hsa-mir-3941, hsa-mir-3942, hsa-mir-3973, hsa-mir-423, hsa-mir-424, hsa-mir-425, hsa-mir-4263, hsa-mir-4285, hsa-mir-4306, hsa-mir-4326, hsa-mir-4422, hsa-mir-4424,
hsa-mir-4435-1, hsa-mir-4444-1, hsa-mir-4449, hsa-mir-4452, hsa-mir-4453, hsa-mir-4458, hsa-mir-4467, hsa-mir-4469, hsa-mir-4470, hsa-mir-4485, hsa-mir-4498, hsa-mir-4504, hsa-mir-450a-1, hsa-mir-450a-2, hsa-mir-450b, hsa-mir-4522, hsa-mir-4523, hsa-mir-4639, hsa-mir-4642, hsa-mir-4644, hsa-mir-4646, hsa-mir-4647, hsa-mir-4657, hsa-mir-4659a, hsa-mir-4663,
hsa-mir-4666a, hsa-mir-4668, hsa-mir-4680, hsa-mir-4681, hsa-mir-4687, hsa-mir-4700, hsa-mir-4706, hsa-mir-4707, hsa-mir-4720, hsa-mir-4721, hsa-mir-4722, hsa-mir-4723, hsa-mir-4726, hsa-mir-4727, hsa-mir-4730, hsa-mir-4733, hsa-mir-4738, hsa-mir-4741, hsa-mir-4742, hsa-mir-4745, hsa-mir-4747, hsa-mir-4749, hsa-mir-4751, hsa-mir-4755, hsa-mir-4762,
hsa-mir-4771-2, hsa-mir-4777, hsa-mir-4779, hsa-mir-4782, hsa-mir-4786, hsa-mir-4787, hsa-mir-4793, hsa-mir-4803, hsa-mir-4804, hsa-mir-484, hsa-mir-491, hsa-mir-4999, hsa-mir-5000, hsa-mir-5001, hsa-mir-503, hsa-mir-505, hsa-mir-5088, hsa-mir-5089, hsa-mir-5090, hsa-mir-5091, hsa-mir-542, hsa-mir-544b, hsa-mir-548a-3, hsa-mir-548ac, hsa-mir-548al,
hsa-mir-548aw, hsa-mir-548d-1, hsa-mir-548s, hsa-mir-550a-2, hsa-mir-550a-3, hsa-mir-551b, hsa-mir-555, hsa-mir-5572, hsa-mir-558, hsa-mir-5582, hsa-mir-5585, hsa-mir-5586, hsa-mir-5587, hsa-mir-562, hsa-mir-5687, hsa-mir-5690, hsa-mir-5706, hsa-mir-576, hsa-mir-579, hsa-mir-586, hsa-mir-589, hsa-mir-590, hsa-mir-591, hsa-mir-593, hsa-mir-597,
hsa-mir-6070, hsa-mir-6079, hsa-mir-611, hsa-mir-616, hsa-mir-621, hsa-mir-623, hsa-mir-624, hsa-mir-625, hsa-mir-630, hsa-mir-636, hsa-mir-641, hsa-mir-643, hsa-mir-644a, hsa-mir-647, hsa-mir-648, hsa-mir-6501, hsa-mir-6506, hsa-mir-6508, hsa-mir-6509, hsa-mir-6515, hsa-mir-6516, hsa-mir-658, hsa-mir-659, hsa-mir-6719, hsa-mir-6727,
hsa-mir-6728, hsa-mir-6733, hsa-mir-6734, hsa-mir-6738, hsa-mir-6739, hsa-mir-6741, hsa-mir-6743, hsa-mir-6751, hsa-mir-6755, hsa-mir-6759, hsa-mir-6766, hsa-mir-6767, hsa-mir-6769a, hsa-mir-6776, hsa-mir-6777, hsa-mir-6781, hsa-mir-6782, hsa-mir-6785, hsa-mir-6789, hsa-mir-6790, hsa-mir-6791, hsa-mir-6797, hsa-mir-6801, hsa-mir-6808, hsa-mir-6812,
hsa-mir-6816, hsa-mir-6818, hsa-mir-6819, hsa-mir-6822, hsa-mir-6826, hsa-mir-6827, hsa-mir-6831, hsa-mir-6832, hsa-mir-6839, hsa-mir-6840, hsa-mir-6843, hsa-mir-6844, hsa-mir-6847, hsa-mir-6850, hsa-mir-6854, hsa-mir-6856, hsa-mir-6857, hsa-mir-6859-1, hsa-mir-6859-3, hsa-mir-6862-1, hsa-mir-6862-2, hsa-mir-6866, hsa-mir-6870, hsa-mir-6871, hsa-mir-6874,
hsa-mir-6875, hsa-mir-6879, hsa-mir-6882, hsa-mir-6885, hsa-mir-6886, hsa-mir-6888, hsa-mir-6889, hsa-mir-6891, hsa-mir-6892, hsa-mir-6893, hsa-mir-6894, hsa-mir-6895, hsa-mir-7-1, hsa-mir-7106, hsa-mir-7109, hsa-mir-7110, hsa-mir-7111, hsa-mir-7161, hsa-mir-744, hsa-mir-761, hsa-mir-762, hsa-mir-7974, hsa-mir-8055, hsa-mir-8073, hsa-mir-8075,
hsa-mir-877, hsa-mir-92a-1, hsa-mir-92b, hsa-mir-93, hsa-mir-933, hsa-mir-937, hsa-mir-940, hsa-mir-943, hsa-mir-98
